Organism: Homo sapiens
Source: Alliance of Genome Resources disease annotations
Evidence codes: IAGP association of genotype and phenotype; IEA electronic annotation

Associated genes (2):
- SCO2 (synthesis of cytochrome C oxidase 2): implicated via orthology, IEA based on Scox (Dme)
- SCO1 (synthesis of cytochrome C oxidase 1): implicated, IAGP | implicated via orthology, IEA based on Scox (Dme)

Disease: mitochondrial complex IV deficiency nuclear type 4
A COX deficiency, benign infantile mitochondrial myopathy that has material basis in homozygous or compound heterozygous mutation in the SCO1 gene on chromosome 17p13.1.
Identifier: DOID:0070493
Synonyms: MC4DN4; SCO1-RELATED CONDITION
Parent terms: is a autosomal recessive disease; is a COX deficiency, benign infantile mitochondrial myopathy
